GO term: heterochromatin boundary formation
Species: Danio rerio
Database: Gene Ontology annotations
Description: A process that forms a boundary that limits the spreading of heterochromatin along a chromosome.
Identifier: GO:0033696
Synonyms: regulation of extent of heterochromatin formation
Parent terms: is a heterochromatin organization; part of heterochromatin formation
Aspect: biological process
Evidence codes: ISS sequence or structural similarity

Genes annotated directly (1):
- trip12 (thyroid hormone receptor interactor 12): involved in, ISS
